MP:0004130 abnormal muscle cell glucose uptake
Mus musculus, Enrichr library MGI Mammalian Phenotype 2017

Set type: genes associated with a phenotype

Genes (36):
- Abcc9 (ATP-binding cassette, sub-family C member 9)
- Akt2 (Akt serine/threonine kinase 2)
- Ank2 (ankyrin 2, brain)
- Arfgef3 (ARFGEF family member 3)
- Cbl (Cbl proto-oncogene)
- Ceacam1 (CEA cell adhesion molecule 1)
- Cebpa (CCAAT/enhancer binding protein alpha)
- Col5a3 (collagen, type V, alpha 3)
- Cpt1c (carnitine palmitoyltransferase 1c)
- Degs1 (delta 4-desaturase, sphingolipid 1)
- Gatm (glycine amidinotransferase (L-arginine:glycine amidinotransferase))
- Gnas (GNAS complex locus)
- Gys1 (glycogen synthase 1, muscle)
- Inpp5k (inositol polyphosphate 5-phosphatase K)
- INS
- Kcna3 (potassium voltage-gated channel, shaker-related subfamily, member 3)
- Nr1h2 (nuclear receptor subfamily 1, group H, member 2)
- Pik3r1 (phosphoinositide-3-kinase regulatory subunit 1)
- Ppara (peroxisome proliferator activated receptor alpha)
- Pparg (peroxisome proliferator activated receptor gamma)
- Ppp1r3c (protein phosphatase 1, regulatory subunit 3C)
- Prkaa1 (protein kinase, AMP-activated, alpha 1 catalytic subunit)
- Prkaa2 (protein kinase, AMP-activated, alpha 2 catalytic subunit)
- Prkab2 (protein kinase, AMP-activated, beta 2 non-catalytic subunit)
- Prkca (protein kinase C, alpha)
- Prkcq (protein kinase C, theta)
- Rarres2 (retinoic acid receptor responder (tazarotene induced) 2)
- Rtn2 (reticulon 2 (Z-band associated protein))
- Slc13a5 (solute carrier family 13 (sodium-dependent citrate transporter), member 5)
- Slc27a1 (solute carrier family 27 (fatty acid transporter), member 1)
- Slc2a4 (solute carrier family 2 (facilitated glucose transporter), member 4)
- Tbc1d1 (TBC1 domain family, member 1)
- Tbc1d4 (TBC1 domain family, member 4)
- Tlr4 (toll-like receptor 4)
- Tnks (tankyrase, TRF1-interacting ankyrin-related ADP-ribose polymerase)
- Txnip (thioredoxin interacting protein)
